Organism: Homo sapiens
Source: miEAA, GO Annotations indirect mature

microRNAs (36):
- hsa-let-7a-5p
- hsa-miR-130b-3p
- hsa-miR-141-3p
- hsa-miR-193b-3p
- hsa-miR-19b-3p
- hsa-miR-200a-3p
- hsa-miR-26b-5p
- hsa-miR-30a-5p
- hsa-miR-30b-5p
- hsa-miR-30c-5p
- hsa-miR-30d-5p
- hsa-miR-30e-5p
- hsa-miR-3123
- hsa-miR-34b-3p
- hsa-miR-3529-3p
- hsa-miR-3614-5p
- hsa-miR-3929
- hsa-miR-4478
- hsa-miR-451b
- hsa-miR-485-5p
- hsa-miR-548ae-3p
- hsa-miR-548ah-3p
- hsa-miR-548aj-3p
- hsa-miR-548am-3p
- hsa-miR-548aq-3p
- hsa-miR-548j-3p
- hsa-miR-548x-3p
- hsa-miR-5690
- hsa-miR-6500-3p
- hsa-miR-6746-5p
- hsa-miR-6771-5p
- hsa-miR-6828-5p
- hsa-miR-6884-5p
- hsa-miR-744-5p
- hsa-miR-7977
- hsa-miR-98-5p

microRNA set: GDP-fucose transmembrane transporter activity (GO:0005457)
